MCM10 (Homo sapiens): relations recorded in curated interaction databases

MCM10 interacts with AKR7L (BioGRID) [PMID 33961781]; ANAPC15 (BioGRID) [PMID 33961781]; APBA1 (BioGRID) [PMID 33961781]; APP (IntAct/BioGRID) [PMID 21832049, 28514442, 33961781]; ARGLU1 (IntAct) [PMID 30698747]; ARL10 (BioGRID) [PMID 35844135]; ATG14 (BioGRID) [PMID 33961781]; BRCA1 (IntAct/BioGRID) [PMID 29656893]; BTN2A1 (HPRD) [PMID 16189514]; CACNG5 (IntAct/BioGRID) [PMID 28514442, 33961781]; CALCOCO2 (IntAct/BioGRID/HPRD) [PMID 16189514]; CAV3 (IntAct/BioGRID) [PMID 28514442, 33961781]; CCDC14 (IntAct/BioGRID) [PMID 26496610]; CCDC85B (IntAct/BioGRID/HPRD) [PMID 16189514]; CCND1 (BIND/IntAct/BioGRID/HPRD) [PMID 15232106]; CCND3 (BIND/IntAct/BioGRID/HPRD) [PMID 15232106, 16189514]; CDC45 (BIND/IntAct/BioGRID/HPRD) [PMID 15232106]; CDC5L (BIND/IntAct/BioGRID/HPRD) [PMID 15232106]; CDC6 (BIND/IntAct/BioGRID/HPRD) [PMID 15232106]; CDC7 (BIND/IntAct/BioGRID) [PMID 15232106]; CDK6 (BIND/IntAct/BioGRID/HPRD) [PMID 15232106]; CDKN1A (BIND/IntAct/BioGRID/HPRD) [PMID 15232106]; CDKN2A (BIND/IntAct/BioGRID/HPRD) [PMID 15232106]; CENPA (BioGRID) [PMID 34079125]; CEP70 (IntAct/BioGRID/HPRD) [PMID 16189514].
MCM10 interacts with CEP72 (IntAct/BioGRID/HPRD) [PMID 16189514, 31515488]; CKAP2 (BioGRID) [PMID 33961781]; CSNK2A2 (BioGRID) [PMID 35271311]; CUL4A (BioGRID) [PMID 22570418]; DAPK1 (IntAct/BioGRID) [PMID 29513927]; DCAF1 (BioGRID) [PMID 22570418, 26032416]; DDB1 (BioGRID) [PMID 22570418, 26032416]; DISC1 (BioGRID) [PMID 33961781]; DONSON (IntAct) [PMID 32769987]; DPPA2 (IntAct/BioGRID/HPRD) [PMID 16189514]; E2F4 (BIND) [PMID 11799066]; EHHADH (BioGRID) [PMID 33961781]; EIF2B5 (BioGRID) [PMID 33961781]; EMC8 (BioGRID) [PMID 35271311]; ESCO2 (BioGRID) [PMID 30100344]; EVA1B (BioGRID) [PMID 33961781]; FANCM (IntAct) [PMID 32769987]; FAXC (BioGRID) [PMID 33961781]; FTL (BioGRID) [PMID 33961781]; GINS1 (IntAct) [PMID 32769987]; GNL2 (BioGRID) [PMID 33961781]; GOLGA2 (IntAct/BioGRID) [PMID 25416956]; H2AC18 (BioGRID) [PMID 35271311]; H2AC19 (BioGRID) [PMID 35271311]; H2BC10 (IntAct/BioGRID) [PMID 25281560].
MCM10 interacts with H2BC4 (IntAct/BioGRID) [PMID 25281560]; H2BC5 (BioGRID) [PMID 35271311]; H2BC6 (IntAct/BioGRID) [PMID 25281560]; H2BC7 (IntAct/BioGRID) [PMID 25281560]; H2BC8 (IntAct/BioGRID) [PMID 25281560]; H3-3A (BioGRID) [PMID 36089195]; H3-3B (BioGRID) [PMID 36089195]; H4C1 (BioGRID) [PMID 35271311]; H4C11 (BioGRID) [PMID 35271311]; H4C12 (BioGRID) [PMID 35271311]; H4C13 (BioGRID) [PMID 35271311]; H4C14 (BioGRID) [PMID 35271311]; H4C15 (BioGRID) [PMID 35271311]; H4C16 (BioGRID) [PMID 35271311]; H4C2 (BioGRID) [PMID 35271311]; H4C3 (BioGRID) [PMID 35271311]; H4C4 (BioGRID) [PMID 35271311]; H4C5 (BioGRID) [PMID 35271311]; H4C6 (BioGRID) [PMID 35271311]; H4C8 (BioGRID) [PMID 35271311]; H4C9 (BioGRID) [PMID 35271311]; HAUS1 (HPRD) [PMID 15232106]; HOOK2 (IntAct/BioGRID/HPRD) [PMID 16189514]; IKBKG (IntAct/BioGRID) [PMID 20098747]; IKZF5 (IntAct/BioGRID) [PMID 28514442, 33961781].
MCM10 interacts with KCNE3 (BioGRID) [PMID 33961781]; KLHL40 (IntAct/BioGRID) [PMID 28514442, 32296183, 33961781]; KRT15 (IntAct/BioGRID/HPRD) [PMID 16189514]; MAGEA9 (BioGRID) [PMID 33961781]; MAGEA9B (BioGRID) [PMID 33961781]; MAP4 (BioGRID) [PMID 35271311]; MAPRE3 (BioGRID) [PMID 34079125]; MCC (BioGRID) [PMID 33961781]; MCM2 (BIND/IntAct/BioGRID/HPRD) [PMID 15232106]; MCM3 (BIND/IntAct/BioGRID/HPRD) [PMID 11095689, 15232106]; MCM4 (IntAct/BioGRID) [PMID 26186194, 28514442, 33961781]; MCM6 (BIND/IntAct/BioGRID/HPRD) [PMID 11095689, 15232106, 16189514, 25416956, 26186194, 26496610 and 2 more]; MCM7 (BIND/IntAct/BioGRID/HPRD) [PMID 11095689, 15232106, 26186194, 28514442]; MCMBP (IntAct/BioGRID) [PMID 26186194, 28514442, 33961781]; MICB (BioGRID) [PMID 33961781]; MYC (BioGRID) [PMID 29467282, 30415952, 36424410]; NCBP3 (IntAct) [PMID 26382858]; NCKAP5 (BioGRID) [PMID 33961781]; NIFK (BioGRID) [PMID 34079125]; NINL (IntAct/BioGRID) [PMID 16189514, 26638075]; NOP56 (BioGRID) [PMID 34079125]; NTRK1 (BioGRID) [PMID 25921289]; NXF1 (BioGRID) [PMID 29395067]; OFD1 (IntAct/BioGRID) [PMID 26496610]; ORC2 (BIND/IntAct/BioGRID/HPRD) [PMID 11095689, 15232106].
MCM10 interacts with ORC3 (BIND/IntAct/BioGRID/HPRD) [PMID 15232106]; ORC4 (BIND/IntAct/BioGRID/HPRD) [PMID 15232106]; PCM1 (IntAct/BioGRID) [PMID 26638075, 34079125]; PICK1 (IntAct/BioGRID) [PMID 32296183]; PIPSL (BioGRID) [PMID 33961781]; PLEKHA4 (BioGRID) [PMID 31091453]; PML (BioGRID) [PMID 34795231]; PNMA2 (BioGRID) [PMID 33961781]; POLR2G (IntAct/BioGRID) [PMID 26496610]; PPP1R9B (BioGRID) [PMID 34591612]; PRAF2 (BioGRID) [PMID 35271311]; PRNP (BioGRID) [PMID 36543142]; RAB35 (BioGRID) [PMID 34079125]; RBX1 (BioGRID) [PMID 22570418]; RECQL4 (BioGRID) [PMID 19696745, 29229926]; RELL2 (IntAct/BioGRID) [PMID 28514442, 33961781]; RET (BioGRID) [PMID 26638075, 34079125]; RHOB (BioGRID) [PMID 34079125]; RPAP1 (BioGRID) [PMID 17643375]; RPL15 (BioGRID) [PMID 33961781]; RPL31 (BioGRID) [PMID 34079125]; S100A2 (BioGRID) [PMID 33961781]; SHLD2 (BioGRID) [PMID 30154076]; SIRT1 (BioGRID) [PMID 26344197]; SLC31A1 (BioGRID) [PMID 33961781].
MCM10 interacts with SLX4 (BioGRID) [PMID 37071664]; SUPT5H (IntAct/BioGRID) [PMID 26496610]; TERF2IP (BioGRID) [PMID 34079125]; TEX264 (IntAct/BioGRID) [PMID 26186194, 28514442, 33961781]; TMEM171 (IntAct/BioGRID) [PMID 26186194, 28514442, 33961781]; TMEM74 (BioGRID) [PMID 33961781]; TNFRSF1B (BioGRID) [PMID 33961781]; TNIP1 (IntAct/BioGRID) [PMID 21516116]; TNIP2 (BioGRID) [PMID 27609421]; TPH1 (IntAct/BioGRID) [PMID 28514442, 33961781]; TRDN (HPRD) [PMID 15232106]; TRIM37 (IntAct/BioGRID/HPRD) [PMID 10688190, 16189514, 19447967]; TRIM52 (BioGRID) [PMID 33961781]; TUBA8 (BioGRID) [PMID 33961781]; UBAC1 (IntAct/BioGRID) [PMID 32296183]; USP37 (BioGRID) [PMID 26299517]; VIRMA (BioGRID) [PMID 29507755]; YWHAE (BioGRID) [PMID 16260042]; ZBTB43 (IntAct/BioGRID/HPRD) [PMID 16189514]; ZBTB8A (IntAct/BioGRID) [PMID 16189514]; ZBTB8B (HPRD) [PMID 16189514]; ZRANB1 (BioGRID) [PMID 35944360].